steroid binding
Xenopus laevis, Gene Ontology annotations

Binding to a steroid, any of a large group of substances that have in common a ring system based on 1,2-cyclopentanoperhydrophenanthrene.

Identifier: GO:0005496
Parent terms: is a lipid binding
Child terms with annotated genes: vitamin D binding (1); sterol binding (20)
Aspect: molecular function
Evidence codes: IEA electronic annotation

Genes annotated directly: enables, IEA (12):
esrra.S, nr3c1.L, esrrg.L, nr3c1.S, esrrgr.L, ar.L, esr2.L, pgr.S, esr1.S, esrra.L, esrrg.S, esr1.L

Further genes annotated to more specific terms (21):
- gc.S (group-specific component (vitamin D binding protein) S homeolog)
- gpr141.L (G protein-coupled receptor 141 L homeolog)
- gpr17.L (G protein-coupled receptor 17 L homeolog)
- insig1.L (insulin induced gene 1 L homeolog)
- insig2.L (insulin induced gene 2 L homeolog)
- npc2.L (Niemann-Pick disease, type C2 L homeolog)
- npc2.S (Niemann-Pick disease, type C2 S homeolog)
- osbp.L (oxysterol binding protein L homeolog)
- osbp.S (oxysterol binding protein S homeolog)
- osbp2.L (oxysterol binding protein 2 L homeolog)
- scap.L (SREBF chaperone L homeolog)
- scap.S (SREBF chaperone S homeolog)
- smo.L (smoothened, frizzled class receptor L homeolog)
- smo.S (smoothened, frizzled class receptor S homeolog)
- star.L (steroidogenic acute regulatory protein L homeolog)
- star.S (steroidogenic acute regulatory protein S homeolog)
- stard3.L (StAR related lipid transfer domain containing 3 L homeolog)
- stard3.S (StAR related lipid transfer domain containing 3 S homeolog)
- stard4.L (StAR related lipid transfer domain containing 4 L homeolog)
- ubac2.S (UBA domain containing 2 S homeolog)
- XB5721641.L (provisional ortholog of lysophosphatidic acid receptor 6 L homeolog)
